# pretectal nuclear complex

Organism: Homo sapiens
Source: Harmonizome dataset Allen Brain Atlas Prenatal Human Brain Tissue Gene Expression Profiles
Set type: tissue
Association: gene-tissue associations by differential expression of gene across tissues
Measurement: gene expression by microarray

High expression (373):
C1QTNF9B, C1QTNF9, SMPX, PNLIPRP2, SBSN, IRX2-DT, GPR151, C1QL4, GATA3, PLCL1, CHRNB3, GABBR1, PAX3, IRX5, SLC19A3, NRTN, IRX3, KCNMB2, AADACL4, DNAJC22, CCDC140, SLC26A9, S100G, NAA38, NDUFC1,
LINC01346, VAV3, MC4R, CHRNA6, TNN, IRX2, TFAP2B, OTX2, MMRN1, ASH1L-AS1, SPTBN5, TAL1, POPDC3, TFAP2D, KRT24, PLCD4, GYG2, CPXM2, CRNDE, OIP5-AS1, BRINP1, ASIC4, NDRG4, PCSK6, IL1R2,
ATP12A, COX8A, ENO3, SERPINA5, MYL2, DTNA, EIF4E1B, SAXO5, COPS8, EBF1, RSPO1, LGALS16, ARHGAP24, HSD17B6, PON1, POPDC1, NDUFA13, STEAP3, SEC14L2, P2RX6, ZNF696, KRT12, CLEC2L, GALNTL5, ESRRB,
KIZ, UQCRFS1, JDP2, TRPM2, LOC401021, MRPL34, MC3R, NDUFB9, STIM1, SLC24A4, CHRM2, MROH5, MEI1, DZIP1, KASH5, LOC100129935, NDRG2, EML2, POU4F1, MRPS25, ADIRF, DPPA2, C20orf202, EGFR, COX5B,
PNOC, ONECUT2, SPATS2L, SNCG, TLL2, CLIC6, TMEM114, AGXT2, MPC1, CAMKMT, CYCS, MB, UQCR11, SLC35F3, TMX2, BMPER, IRX1, CDH8, CST3, HDDC2, FBXO40, SLC46A2, TNS1, CHST4, GSC,
ZSWIM3, THEM4, BOLL, NDUFA1, LOC727799, SRA1, AKAP3, FNDC5, BARHL2, MGST1, TSPYL2, ATP4A, PVALB, SALL2, NTM, AGBL4, STAG3, CXCL2, BAG1, UQCR10, DMBX1, CATSPER2P1, VN1R1, RDH12, LGI2,
TAFA4, POMP, SLCO2A1, S100A2, CFAP418, PRRT3, PDE4A, POLR2L, ZNF471, CST5, ISOC2, HYPK, LRATD1, NDUFB7, ALDOC, IL1RN, KRT9, RGCC, CD82, OSTF1, LGALS13, BHMT2, MLN, ALDOB, GIPC2,
PMFBP1, TUBA4A, ATP5PD, VDR, ACSM5, GYS2, KHDC1, CISD1, TRIM47, MKKS, OGFR, CRYBG1, PCDH7, ENTREP1, LUZP1, TLE6, LOC728100, FAH, IRAG1, PHKG1, CAMTA1, MMD2, GJB6, PRR18, OASL,
CACHD1, SYNE4, SNHG10, PRKAR2A, CRABP1, TUSC2, AUH, NTPCR, GPAT3, FLVCR2, CYP2A6, LOC79160, LOC728024, CHADL, NDUFS3, PRCP, NPRL3, SCTR, TCF7L2, TMEM38A, LGALS2, SPATA42, TIMCC, IQUB, SYT12,
NDUFA2, ZNF875, FLJ25758, MOV10L1, PDGFRB, ACSL6, IL23A, LKAAEAR1, NKD1, ANKRD42, AIFM3, ADSS1, CD27, NDUFA8, S100A16, FBXL13, ONECUT1, SHISA4, ONECUT3, GPR83, FECH, SLC18B1, COA3, PPP1R1A, GLUD2,
LSM1, MAB21L1, FZD10-AS1, TNNI3, INHA, TRDN, PRMT2IP, EBF3, PKP3, TIMMDC1, NDUFS8, LHX1, SLC25A21-AS1, HTR4, MYOM1, COX5A, CLDN10, GRXCR1, LINC00305, NMS, ARRDC1-AS1, MT1H, KCNH6, LZTS3, RHOXF1,
PGM5-AS1, TPTE2P1, PDE4B, EYA4, SCAMP5, PARP3, PRR4, IQCH, ABHD11, ESRRG, ANO1, ZMYND12, PSMB10, CDH18, KATNAL2, DCUN1D2, SNRNP25, CAPRIN2, HAPLN4, NEFH, NPPC, KAT2B, DPP8, BOLA3, MSTN,
FLJ45079, MDH1, P2RX6P, SP5, APOE, SELENOV, SULT1A1, KRTDAP, PPP4R4, LEF1, GPR50-AS1, CCDC198, TRIM66, NECAB2, BCL2A1, CCDC192, CLEC1A, CHPF, CYP4F11, PKIB, OGDHL, ELMO3, RCAN2, SNX21, LILRB1,
KIAA1671, GCAT, PTF1A, CTSA, LEP, CYP11A1, COXFA4, CD37, KRR1, TTC39A, USP30-AS1, PDE6H, ERMP1, TESC, HTR2C, NDUFA3, LOC199882, CYP3A7, SERPINA1, SYTL2, EPHB3, PCP4, KLHL41, RASSF5, DYNLT5,
SFRP5, NOVA1, KRT222, LOC100288911, LANCL3, LUZP2, CDH7, LAMTOR4, LOC729839, LINC00689, CHI3L2, TPTE2P6, IGSF5, LHX9, RHOH, KNCN, CYP2S1, ELFN1, CCDC110, GLUD1, IDH3A, SYCE1L, DNAH3

Low expression (626):
IRGC, RPL23AP32, SLC30A7, SLC5A5, SRSF6, RLN3, CYP7A1, SLC45A3, MUC20, LINC01587, DEFB132, SNRNP48, ZNF3, NYAP1, YIF1B, BMS1P4, LOC646938, KRTAP5-7, DLX1, APOL5, MTA2, RNGTT, S100A14, RINT1, SH2D6,
PLVAP, TNFSF13B, MYD88, COG3, TH, SP4, GGT8P, NYNRIN, LRRC20, B3GNT8, FCHO2, OR10G8, F2RL3, SFMBT2, C1QTNF7, LINC00663, ADAMTSL4, RRM2, LTB4R, KRTAP20-2, C3P1, CAPN13, KRTAP19-2, KRT15, C11orf21,
AURKC, FANCM, HAND2, FAM201B, ATF6B, PHC1, FER1L4, ZNF736, ACTL9, SP8, SCN5A, LRTM3, KRTAP17-1, TOX4, SLC35A1, KCNT1, SETD3, FAM131B, KRTAP9-2, NME8, TXNDC16, GIP, NECTIN4, PRG2, LMOD2,
KRTAP19-7, MAFIP, ZBTB44, LSM14B, RFX1, HDAC10, LTV1, CD151, LGALS12, SLC17A3, KLF10, TMEM40, KLK12, PRSS22, BIN3-IT1, PAK1, GGA1, SETX, SNORD22, TEKT3, C10orf62, SLAIN2, TNNT2, IRF2BPL, CNNM1,
PLA2G2D, SLC22A31, ZNF208, CYP26A1, ALS2CL, HDAC2, TOPBP1, FGD6, TTTY14, SETBP1, NALCN, SCGN, COL11A2, NUP188, ARHGEF2, RBP2, TEKT4, IPO5P1, KMT2D, TSNARE1, FRG2C, DAAM2, ACER2, PRB3, UIMC1,
AFDN-DT, PCBP1-AS1, MAPK7, CD28, RPL31P11, PLIN4, ARID3C, EIF5A, IQCF2, CLUHP3, CHRM1, NACAD, MUC5AC, ZNF727, TBC1D26, CGGBP1, TIMM29, ZNF624, UBR4, LIMD2, AGPAT4-IT1, ITGA11, MACF1, LHX6, MTMR12,
IPO5, TMIGD1, VPS29, FSCN1, CRCT1, RASL11B, SBNO2, ANKRD36C, TP53TG3, ZNF205, NARF, SYNGR4, KLHDC4, MAFB, FKBP7, PPP4R3B, TMEM97, ZNRF2, EME2, USP37, RPL31, CCL22, PRDM15, ZNF101, ATAD2B,
OR13H1, UBL4A, CELA1, LIF, EIF2S1, ZBTB49, TTC24, RNF103, OR10P1, PRF1, CEP89, A1BG, MEX3D, RPL3L, CATSPERG, ZBTB12, LRCH2, ZNF728, ORM2, DDB2, SBK2, ZNF876P, PCIF1, DBF4B, ZNF676,
ALDH3B2, EVPL, CELSR2, SIAH2, SUN1, PADI6, PRDM10, KLHL11, MACO1, RCOR1, LINC01530, TLNRD1, BAHCC1, USP25, GGT2P, LOC100131479, RGSL1, ZNF700, TNRC18, OR2A4, LDAF1, RGPD4, NAIF1, SNHG7, MGC27345,
FOXG1, MAGEE2, SPRR1B, CCDC112, ZNF692, TPT1, ZNF654, ZNF341, LCN15, SPTBN2, PRKX, SFN, SLC30A4, SIGLEC7, SYT16, ZNF570, ABCA12, OR8S1, TBC1D17, OR5K4, GZMH, HERC4, PTBP3, INTS15, RALBP1,
TLX1NB, KRT13, ZNF714, ZNF485, DDX11L2, RP1L1, KRTAP10-3, LOC285074, LOC100132304, AMOTL1, LINC00115, SMARCE1, ABL2, TEX10, MCUB, ZNF761, NR2E3, HUS1B, RPL19, HELT, HPS1, OR10H4, OR10W1, ZNF829, FBXO43,
OR10K1, NPIPB15, TNR, ZNF66, MED12, ZNF160, MIR1-1HG, COL14A1, KIF20B, VASH1, LCN6, LRRC8B, LINC00239, TAF4, RAET1K, TEX13B, SKOR1, ETV3, PRAC1, SLC5A11, AKNAD1, UBTD2, NUB1, ALOX15B, SERPINA11,
IBA57, EGF, ZBTB5, C6, GPHB5, ESYT2, SLC25A26, ZNF697, ADPRS, EXOC4, IL27, PNPLA2, SSH1, ZSCAN20, COLCA1, ZNF223, SNRPB2, HAUS2, RPL17P50, RPL17, ATAD3B, NDRG1, LOC100133299, DGKQ, CCDC83,
GALNT5, ILDR1, ZNF962P, ENTR1, CCDC149, ZBTB48, DEPDC7, C1orf220, TBX10, IFNA4, MICAL1, AQP10, PHACTR1, PCDHB4, SACK1A, ENTR1P2, JPH2, KRTAP10-1, SCGB2B2, GTF3C2, SMARCAD1, LINC01588, ZNF141, ZNF678, NUTM2E,
RNMT, NETO2, SMAD9, ERCC6L2-AS1, NTN3, GRIK5, CCDC69, SLC5A3, TIA1, ZNF737, DYRK1B, RPL6, KIR2DL1, DFFB, CFAP44, ZNF57, WDR97, IGSF23, RPUSD2, KRTAP4-2, IDO1, EIF5A2, LEMD3, FOXC2, LTB4R2,
DVL2, DCUN1D3, PARP10, TTLL7, FBN3, GPR20, DLGAP1, LOC100131360, LOC100132658, CBARP, PLP2, PDZRN3, STK35, WDFY2, CLEC12A, CASQ2, ROCK2, EML1, NHSL3, SLC17A9, SEPTIN11, RNF113B, OR8D1, AFG2B, ZNF2,
CUL4A, SACK1E, KCTD7, ZFP3, CNEP1R1, MIXL1, FLJ33534, WAS, ZNF611, WDR86, FSD1L, TCF23, OSBPL8, SLC18A2, PIP5K1P1, MTX3, SMCHD1, DOCK7, FIP1L1, LTBP4, PHF20L1, TENT4A, TMEM213, RNASEH1, LRG1,
NFX1, GNA13, CCAR1, BMP15, PALM, PCGF2, MIOX, LONRF1, SPHK1, KIAA1614, LINC02901, LBX2, NUMB, USP10, ZNF286A, MAB21L4, OPN4, ZC3HAV1L, ZG16, LCN1, RPA4, FIGLA, ZNF133, ZNF468, DUSP9,
RSAD1, DIP2A, SIGLEC15, LINC00315, RNF19A, BSPH1, ZNF497, PIM1, CTDP1, NPAT, AGO4, KCNQ1DN, NAB2, TMEM198B, LOC283861, ASB10, ZNF598, VWA5B2, RPL13AP3, VPS26A, HNRNPU, LNPEP, DMTF1, CD7, ZNF430,
FRMD4A, NLRP1, ZKSCAN7, DAZAP2, CD200R1, EIF3D, LRRC2, EDC4, PRPSAP1, DGCR8, NOA1, ATXN3, CYP4Z2P, G6PC1, SLC6A9, PKNOX1, GUCA2A, LRP6, BRWD1, DAP3, VIPAS39, TRIM42, PTBP2, C20orf144, RBFA,
UNC5A, CYP2D7, ZNF730, ZNF479, ARID1A, KLK6, FLJ36848, SPPL2C, KRT74, AKAP9, RCC1, USH1C, SEMA6C, ZNF143, WDR43, MS4A8, CD226, PPP1R27, TGIF2LX, DIAPH1, DRAM2, TMEM179, ZNF235, KIF2A, CEP20,
PKN1, PARP16, PAPOLG, ZNF81, H2BW2, AFP, ZC2HC1B, PHF6, SIRT7, RABGAP1L, DNM1P46, NSMAF, OR10H5, TRIM28, ZNF674, CNR1, RPS4X, FOXN2, USP7, HELQ, PRSS21, DCAF15, ZNF236, VAPB, OR4M1,
TP53, NXT1, ZFTA, SMG1P1, YPEL1, DDX20, C9orf153, NRIP2, TMEM150A, MUC17, LOC100130815, CLCN1, ANKK1, FBXW11, PRM3, OTUD7A, WDR19, ZNF596, RAP2B, TRIM15, MAP1S, TBCEL, AREL1, CDH2, TSPAN14,
ZNF347, MED26, PGBD1, DCX, PDCL3P4, PABPC1L, KBTBD13, BTN2A1, ZNF43, XRCC5, EFNB2, ANAPC1, FOXI3, STGC3, TMEM158, RPS4Y2, ZNF813, TCF4, EEF1A1, ZNF880, SSR1, CCR9, FBXW10B, TMEM168, UBA6,
CD47, GPT, TAF1L, VHL, NCK2, IFT81, HOXD1, PLA2G6, VPS13C, SERTAD2, C11orf86, ZNF117, ACKR5, LCE1F, LOC645195, GPR78, KRTAP19-5, ZDHHC2, MYBPH, PFKFB3, OR6N1, STX7, MIRLET7BHG, TNFRSF18, MRTO4,
ARHGAP21
